retinoid binding
Macaca mulatta, Gene Ontology annotations

Binding to a retinoid, a class of isoprenoids that contain or are derived from four prenyl groups linked head-to-tail. Retinoids include retinol and retinal and structurally similar natural derivatives or synthetic compounds, but need not have vitamin A activity.

Identifier: GO:0005501
Parent terms: is a isoprenoid binding
Child terms with annotated genes: retinoic acid binding (12); retinal binding (7); retinol binding (5)
Aspect: molecular function
Evidence codes: IEA electronic annotation

Genes annotated directly (3):
- F6W7U4: enables, IEA
- PTGDS (prostaglandin D2 synthase): enables, IEA
- RBP4 (retinol binding protein 4): enables, IEA

Further genes annotated to more specific terms (19):
CYP26B1, CYP27C1, ABCA4, UGT1A1, OPN3, CRABP2, OPN5, RXRA, CYP26C1, RBP3, RLBP1, OPN4, ADH4, NR2F2, CYP26A1, FABP5, RARA, CYP2W1, CRABP1
